Organism: Xenopus laevis
Source: Alliance of Genome Resources disease annotations
Evidence codes: IEA electronic annotation

Associated genes (2):
- cln8.S (CLN8, transmembrane ER and ERGIC protein S homeolog): implicated via orthology, IEA based on CLN8 (Hsa)
- cln8.L (CLN8, transmembrane ER and ERGIC protein L homeolog): implicated via orthology, IEA based on CLN8 (Hsa)

Disease: neuronal ceroid lipofuscinosis 8 northern epilepsy variant
A neuronal ceroid lipofuscinosis that is characterized by onset at 5 to 10 years of age of epilepsy followed by progressive mental retardation and a mixed combination of 'granular,' 'curvilinear,' and 'fingerprint' profile lipopigment patterns and has material basis in a Finnish founder mutation in the CLN8 gene on chromosome 8p23.
Identifier: DOID:0110724
Synonyms: EPMR; Northern epilepsy; Northern epilepsy syndrome; Northern epilepsy variant; northern epilepsy variant, neuronal ceroid lipofuscinosis, Northern epilepsy variant; progressive epilepsy-intellectual disability syndrome, Finnish type
Parent terms: is a autosomal recessive disease; is a neuronal ceroid lipofuscinosis
